visual hallucinations
Homo sapiens, Harmonizome dataset HPO Gene-Disease Associations

Link: http://compbio.charite.de/hpoweb/showterm?id=HP:0002367
Set type: phenotype
Association: gene-phenotype associations by mapping disease genes to disease phenotypes
Measurement: association by data aggregation

Genes (8):
SNCA DNAJC5 SNCB EPM2A CACNA1A FIG4 CLN6 NHLRC1
